Organism: Homo sapiens
Source: Probes & Drugs

Targets (9):
- DNAB: biochemical pActivity 6.64
- FBXO3 (F-box protein 3): biochemical pActivity 4.95
- FFP: biochemical pActivity 4.25
- KMT2A (lysine methyltransferase 2A): biochemical pActivity 4.65
- MAP1LC3B (microtubule associated protein 1 light chain 3 beta): biochemical pActivity 5.03
- MEN1 (menin 1): biochemical pActivity 4.65
- PHKA2 (phosphorylase kinase regulatory subunit alpha 2): biochemical pActivity 5.05
- RAD51 (RAD51 recombinase): biochemical pActivity 7.15
- TGR: biochemical pActivity 5.05

Compound: ATG12-ATG3 inhibitor 1
